Organism: Danio rerio
Source: ZFIN single-gene phenotypes, by affected structure or process
Aspect: zebrafish anatomy

Genes whose perturbation gives this phenotype (2):
- jag1b (jagged canonical Notch ligand 1b): (decreased size) jag1b<jj59/jj59> (AB) ZDB-PUB-070629-12
- sparc (secreted protein, acidic, cysteine-rich (osteonectin)): (aplastic) AB + MO3-sparc ZDB-PUB-080429-7

Further genes annotated to more specific terms (46):
crb3a, kif3b, get1, lhfpl5a, emx2, crb2a, pi4kb, ptgs1, atp2b1a, tbx1, rbm24a, kif3a, mko, glulb, abcc4, crb2b, pno, ext2, cog4, ptger4a, psmc3, ap1b1, lmx1bb, eya4, sox10,
atp1b2b, ppargc1a, wars1, igf1rb, eya1, wdr31, ift74, kei, ptgs2a, ndrg2, adgrg6, pax8, igf1ra, clrn1, cldn3c, mir15a-1, tomt, ncoa3, smpx, hdac6, loxhd1b

Phenotype: lateral semicircular canal
One of three fluid-filled semicircular tubes, arranged orthogonally to each other in each ear.  The lateral semicircular canal is associated with the lateral crista. (See Anatomical Atlas entry for semicircular canals by T. Whitfield.)
Identifier: ZFA:0000220
Synonyms: horizontal semicircular canal; lateral semicircular canals; lateral semicircular duct
Parent terms: is a semicircular canal
Child terms with annotated genes: lateral crista (36); lateral crista primordium (7); pillar of the lateral semicircular canal (8)
